Organism: Homo sapiens
Source: ChEA3 tissue library, adipose
Content: genes co-expressed with the factor in samples of this tissue

Co-expressed genes (300):
POMK, SUV39H2, ZNF518B, ZCCHC4, CENPI, ANKAR, ALDH8A1, BTBD10, TOPORS, TTL, RNF8, RBM15, ASCC1, ANAPC1, INTS7, CLCN5, ZNF85, RP11-124D2.7, FAM86EP, YOD1, ZNF121, PPARGC1B, RP11-196I18.3, KCNIP4, POC1B,
FRMPD1, RALGAPA1, ZKSCAN4, CTU2, VENTXP4, SERPINE3, ZSCAN12P1, GAPDHP33, FTLP3, C10orf95, AL353662.1, CLBA1, HOXA1, GAPDHP2, KLHL27, PARP4P2, UMPS, RP11-110J1.2, ANKMY1, ABHD17B, RP11-832N8.1, RPL3P8, KB-67B5.12, CSTL1, GLIPR1L2,
EIF3LP2, PARD3, ASGR1, LINC02693, RPL7AP64, ZSCAN21, AC010886.2, DCAF10, C17orf107, DCTN5, SERINC4, NSUN6, UTS2, FRS2, OTUD3, PRR14L, ZNF829, RSPH3, SPP2, CEP57L1, CC2D2A, PALS2, ZNF644, KLC3, POU5F2,
POFUT4, ADAT1, SLC35F6, HEATR1, H2AC18, EEF1AKMT1, MIEF2, USP32, RBM12B, RP11-804M7.1, METTL2B, RRP1B, IL12RB1, FGF9, TESK2, IFT22, GBA1LP, C8orf44, NUP98, SLC2A13, NLN, TRIM13, TEX2, FARP2, CEP295,
ZNF548, USP6NL, NDUFC2-KCTD14, RPL6P27, TCTN1, BRIX1, BCL2L11, GPATCH3, COMMD3-BMI1, GTF2B, BHLHE22, NUTM2D, KLHL9, ZNG1B, PTPRT, TNKS, EPC2, SLC33A1, FBH1, TSSC2, NSMCE3, DDB2, RPL19P14, KLHL11, PPBP,
SLC25A32, NAMPTP1, EXOC4, CHRNB2, DCAF1, MED1, ELP4, INO80, EXOC6, SAMTOR, SIGLEC7, CDK12, DHX8, ZZEF1, EIF2AK4, MCUB, G3BP1, MCAT, ELP3, LUZP2, AIMP2, OTULIN, MRPL19, MTND5P11, MRPS30,
CFAP68, MDN1, INPP5B, RAB3GAP2, NUP93, TRUB2, S1PR3, C19orf25, PSMG1, TMPPE, GMPPB, ZNF451, TNKS2, ADRA2B, WDR59, ZNF277, DNTTIP2, BMAL2, RUNX1, MAPK1IP1L, TRPM7, MED13, ZNF81, AHR, C3orf70,
WDR3, HECTD1, SESN1, UTP20, TGFBRAP1, CEP350, SYDE2, ARPIN-AP3S2, NAPB, CLTC, HGH1, AP4M1, HSPBAP1, NFKBIE, L3MBTL4, RANBP2, ZNF124, UBE3D, GSK3B, ZNF280C, NUP205, RLIM, TOGARAM2, AL109923.1, PCDHGB8P,
TRUB1, ZNF772, ZNF35, OSBPL8, RANBP17, DNAJC16, ZNF623, ZBED6, RBM12, GALK2, HMGXB3, LRPPRC, ASXL2, ERCC6L2, NUP155, KDM5A, SUDS3, SYMPK, ZNF484, LDLRAD3, CSNK2A3, ZNF543, TGS1, CTR9, C16orf89,
ZKSCAN5, PDZK1, DIP2B, GPATCH2L, ASCC3, AMER1, ZBTB3, ARFGEF2, B3GALNT2, URB1, TOR1AIP2, TASOR2, ATP11B, INVS, POLH, CCNT1, TSNARE1, MTAP, PIGV, TTC28, CDK14, PTPN13, SLC4A7, NUP50, DNM1P47,
SLC35B1, MIB1, ARFGEF1, PRKCE, NF1, MPHOSPH9, ASH1L, SCAF8, APC, UBE4A, DNM1P46, POFUT3, MOB1B, SUPT20H, CCDC7, ZNF17, DNAH14, NBAS, TRIP12, APELA, DCTN4, ZC3HAV1L, MFAP3, KAT14, CLCN3,
ABCA1, RRP8, TOGARAM1, PSME4, PDE12, TCF20, WHAMM, CEP76, TCP11L1, NF2, CPLANE1, EXOC8, NCOA2, PPEF2, TET1, XTBD1, ZNF571, MTMR2, NCR3LG1, DMXL1, FBXO22, ZRANB3, ZNF805, PRKDC, ZNF587B

Transcription factor: ZNF398 (zinc finger protein 398)
